Gene group: Endoribonucleases
Species: Homo sapiens
Database: HGNC gene groups
Description: References: PMID:20675404.
Identifier: HGNC group 1687
Child terms with annotated genes: Ribonuclease A family (RNASE) (13)

Members (19):
- AGO2 (argonaute RISC catalytic component 2)
- ALDOC (aldolase, fructose-bisphosphate C)
- APEX1 (apurinic/apyrimidinic endodeoxyribonuclease 1)
- CPSF3 (cleavage and polyadenylation specific factor 3)
- DICER1 (dicer 1, ribonuclease III)
- DIS3 (DIS3 exosome endoribonuclease and 3'-5' exoribonuclease)
- DROSHA (drosha ribonuclease III)
- ELAC1 (elaC ribonuclease Z 1)
- ELAC2 (elaC ribonuclease Z 2)
- ENDOU (endonuclease, poly(U) specific)
- ERN1 (endoplasmic reticulum to nucleus signaling 1)
- FCF1 (FCF1 rRNA-processing protein)
- G3BP1 (G3BP stress granule assembly factor 1)
- NOB1 (NIN1 (RPN12) binding protein 1 homolog)
- PPP1R8 (protein phosphatase 1 regulatory subunit 8)
- RNASEL (ribonuclease L)
- SMG6 (SMG6 nonsense mediated mRNA decay factor)
- SWT1 (SWT1 RNA endoribonuclease homolog)
- TSNAX (translin associated factor X)

Further genes annotated to more specific terms (13):
RNASE8, RNASE9, RNASE3, RNASE13, RNASE10, RNASE7, ANG, RNASE1, RNASE6, RNASE11, RNASE12, RNASE4, RNASE2
